Organism: Mus musculus
Source: miEAA, GO Annotations indirect mature

microRNAs (3):
- mmu-miR-199a-5p
- mmu-miR-3067-5p
- mmu-miR-692

microRNA set: bundle of His cell-Purkinje myocyte adhesion involved in cell communication (GO:0086073)
